Organism: Mus musculus
Source: miEAA, GO Annotations indirect mature

microRNAs (16):
mmu-miR-511-3p mmu-miR-466p-5p mmu-miR-466k mmu-miR-466d-5p mmu-miR-3100-3p mmu-miR-297b-5p mmu-miR-542-3p mmu-miR-1187 mmu-miR-1198-5p mmu-miR-297a-5p mmu-miR-297c-5p mmu-miR-466a-5p mmu-miR-125b-5p mmu-miR-466e-5p mmu-miR-466i-5p mmu-miR-466l-5p

microRNA set: platelet alpha granule organization (GO:0070889)
